# lysophosphatidic acid acyltransferase activity

Organism: Drosophila melanogaster
Source: Gene Ontology annotations
Aspect: molecular function
Evidence codes: IBA biological aspect of ancestor

Catalysis of the transfer of acyl groups from an acyl-CoA to lysophosphatidic acid to form phosphatidic acid.

Genes annotated directly (2):
- LPCAT (Lysophosphatidylcholine acyltransferase): enables, IBA
- puml (pummelig): enables, IBA

Further genes annotated to more specific terms (4):
Agpat4, Agpat2, Agpat3, Agpat1

Identifier: GO:0042171
Synonyms: LPAAT activity
Parent terms: is a lysophospholipid acyltransferase activity
Child terms with annotated genes: 1-acylglycerol-3-phosphate O-acyltransferase activity (5)
